Relations of Homo sapiens VDAC2 in curated interaction databases, through Pathway Commons

VDAC2 interacts with AAR2 (BioGRID) [PMID 28515276]; AASS (BioGRID) [PMID 31536960]; ABCC1 (BioGRID) [PMID 26344197]; ABCC3 (BioGRID) [PMID 26344197]; ABCE1 (BioGRID) [PMID 25659154]; ACAA2 (BioGRID) [PMID 22939629]; ACAD9 (IntAct) [PMID 23260140]; ACADM (BioGRID) [PMID 26344197]; ACE2 (BioGRID) [PMID 34709727]; ACTB (IntAct/BioGRID) [PMID 15047060, 31536960]; ACTN1 (BioGRID) [PMID 31536960]; ADARB1 (BioGRID) [PMID 32433965]; ADGRE5 (BioGRID) [PMID 33961781]; ADRB2 (BioGRID) [PMID 23798571, 24561123]; AGR2 (BioGRID) [PMID 30575818]; AGTR1 (IntAct) [PMID 32814053]; AHNAK (IntAct/BioGRID) [PMID 30021884]; AIFM1 (IntAct/BioGRID) [PMID 29568061]; AIMP2 (BioGRID) [PMID 35546148]; AKAP9 (IntAct/BioGRID) [PMID 30021884]; AKTIP (BioGRID) [PMID 27512140]; ANKRD34C (BioGRID) [PMID 31536960]; ANKRD55 (BioGRID) [PMID 31620119]; ANLN (BioGRID) [PMID 31586073]; ANPEP (BioGRID) [PMID 34709727].
VDAC2 interacts with ANXA1 (IntAct) [PMID 15047060]; ANXA2 (IntAct) [PMID 15047060]; ANXA6 (IntAct) [PMID 15047060]; APBB2 (IntAct) [PMID 32814053]; APP (BioGRID) [PMID 21832049]; ARF5 (BioGRID) [PMID 26186194]; ARHGAP25 (IntAct) [PMID 32814053]; ARL8B (BioGRID) [PMID 31536960]; ASXL1 (BioGRID) [PMID 36180891]; ASXL2 (BioGRID) [PMID 36180891]; ASXL3 (BioGRID) [PMID 36180891]; ATF2 (IntAct/BioGRID) [PMID 22304920]; ATG16L1 (BioGRID) [PMID 30196744]; ATP1A1 (BioGRID) [PMID 26344197, 31536960]; ATP1A2 (BioGRID) [PMID 26344197]; ATP1A3 (BioGRID) [PMID 26344197]; ATP1B3 (BioGRID) [PMID 26344197]; ATP5F1A (IntAct/BioGRID) [PMID 15047060, 23260140, 26344197]; ATP5F1B (IntAct/BioGRID) [PMID 23260140, 26344197, 31536960]; ATP5F1C (IntAct/BioGRID) [PMID 23260140, 26344197, 31536960]; ATP5F1D (IntAct/BioGRID) [PMID 23260140, 26344197]; ATP5ME (BioGRID) [PMID 26344197]; ATP5MF (BioGRID) [PMID 31536960]; ATP5MG (IntAct) [PMID 23260140]; ATP5PB (IntAct/BioGRID) [PMID 23260140, 26344197, 31536960].
VDAC2 interacts with ATP5PD (IntAct) [PMID 23260140]; ATP5PO (IntAct/BioGRID) [PMID 23260140, 26344197]; ATP6V0D1 (BioGRID) [PMID 26344197, 31536960]; ATP6V1A (BioGRID) [PMID 26344197, 31536960]; ATP6V1F (BioGRID) [PMID 22939629]; ATP6V1H (BioGRID) [PMID 22939629]; BAG6 (IntAct) [PMID 32814053]; BAK1 (IntAct/BioGRID/HPRD) [PMID 12881569, 17353931]; BCAP31 (BioGRID) [PMID 26344197, 31536960]; BCKDHA (BioGRID) [PMID 31536960]; BCL2L1 (BioGRID) [PMID 27684187]; BET1 (IntAct/BioGRID) [PMID 29568061]; BIRC3 (BioGRID) [PMID 30948266]; BMI1 (IntAct) [PMID 34316702]; BRD4 (BioGRID) [PMID 32416067]; BRK1 (IntAct) [PMID 32814053]; BST2 (BioGRID) [PMID 31536960]; CALU (BioGRID) [PMID 31536960]; CANX (IntAct/BioGRID) [PMID 22045338, 29568061, 31536960]; CAP1 (BioGRID) [PMID 31536960]; CAV1 (IntAct/BioGRID) [PMID 31980649]; CAV2 (IntAct/BioGRID) [PMID 31980649]; CCNF (BioGRID) [PMID 33729478, 36114006]; CCT5 (IntAct) [PMID 32814053]; CD177 (IntAct) [PMID 21193407].
VDAC2 interacts with CD4 (IntAct/BioGRID) [PMID 15047060]; CDC42 (IntAct) [PMID 26496610]; CDK2 (BioGRID) [PMID 21319273]; CDK9 (BioGRID) [PMID 26209609]; CFTR (IntAct/BioGRID) [PMID 26618866, 35156780, 36012204]; CHCHD2P9 (IntAct) [PMID 30021884]; CHD3 (BioGRID) [PMID 28977666]; CHD4 (BioGRID) [PMID 28977666]; CHMP4C (BioGRID) [PMID 31586073]; CISD1 (BioGRID) [PMID 26344197]; CISD2 (BioGRID) [PMID 26344197]; CIT (BioGRID) [PMID 31586073]; CLEC4D (BioGRID) [PMID 34709727]; CLEC4E (BioGRID) [PMID 34709727]; CLN3 (IntAct/BioGRID) [PMID 20562859]; CLTC (BioGRID) [PMID 26344197]; COA3 (BioGRID) [PMID 31536960]; COIL (BioGRID) [PMID 34079125]; COQ2 (IntAct/BioGRID) [PMID 29128334]; COX15 (IntAct/BioGRID) [PMID 29128334]; COX4I1 (BioGRID) [PMID 26344197, 31536960]; COX6C (BioGRID) [PMID 31536960]; COX7A2 (BioGRID) [PMID 31536960]; COX7A2L (BioGRID) [PMID 31536960]; COX7C (BioGRID) [PMID 31536960].
VDAC2 interacts with COX8A (BioGRID) [PMID 31536960]; CPT1A (BioGRID) [PMID 31536960]; CTCF (BioGRID) [PMID 30459231]; CTNNB1 (BioGRID) [PMID 31536960]; CTSD (IntAct) [PMID 32814053]; CTSL (BioGRID) [PMID 34709727]; CUL3 (IntAct/BioGRID) [PMID 26949739]; CUL9 (BioGRID) [PMID 31536960]; CYB5R1 (BioGRID) [PMID 31536960]; CYB5R3 (BioGRID) [PMID 31536960, 35271311]; CYC1 (BioGRID) [PMID 26344197, 31536960]; CYCS (HPRD) [PMID 9615439]; DAPK2 (IntAct/BioGRID) [PMID 30021884]; DDOST (BioGRID) [PMID 22939629, 24981860, 26344197, 31536960]; DDR1 (IntAct) [PMID 22057045]; DDRGK1 (BioGRID) [PMID 32807901]; DDX21 (IntAct/BioGRID) [PMID 30021884]; DDX3X (IntAct) [PMID 15047060]; DDX5 (IntAct) [PMID 15047060]; DENR (IntAct/BioGRID) [PMID 28514442, 33961781]; DHRS2 (IntAct) [PMID 15047060]; DLST (IntAct/BioGRID) [PMID 29128334]; DNAH8 (BioGRID) [PMID 31536960]; DNAJC10 (BioGRID) [PMID 31536960]; DNAJC11 (BioGRID) [PMID 35271311].
VDAC2 interacts with DNM1L (IntAct) [PMID 30914652]; DPP4 (BioGRID) [PMID 34709727]; DRD2 (IntAct/BioGRID) [PMID 30021884]; DUX4 (IntAct/BioGRID) [PMID 26816005]; DUX4L9 (IntAct/BioGRID) [PMID 26816005]; DYRK1A (IntAct/BioGRID) [PMID 26949739]; ECH1 (IntAct) [PMID 29426014]; ECSIT (IntAct) [PMID 23260140]; ECT2 (BioGRID) [PMID 22990118, 31586073]; EEF1B2 (IntAct) [PMID 15047060]; EEF1D (IntAct) [PMID 32814053]; EFTUD2 (BioGRID) [PMID 28515276]; EGLN3 (BioGRID) [PMID 26972000]; EIF3B (IntAct) [PMID 15047060]; EIF3C (IntAct) [PMID 15047060]; EIF3D (IntAct) [PMID 15047060]; EIF3E (IntAct) [PMID 15047060]; EIF3I (IntAct) [PMID 15047060]; EIF3K (IntAct) [PMID 15047060]; EIF3M (IntAct) [PMID 15047060]; EIF4A2 (IntAct) [PMID 15047060]; ELAVL1 (BioGRID) [PMID 22939629]; EMC1 (IntAct/BioGRID) [PMID 22119785]; EMC2 (BioGRID) [PMID 31536960]; ENO1 (IntAct) [PMID 15047060].
VDAC2 interacts with ESR1 (IntAct/BioGRID) [PMID 31527615]; ESR2 (BioGRID) [PMID 29509190]; EZH2 (BioGRID) [PMID 36517590]; EZR (BioGRID) [PMID 31536960]; FAF1 (BioGRID) [PMID 28443643]; FAF2 (BioGRID) [PMID 26389662]; FAM162A (IntAct/BioGRID) [PMID 15082785, 22939629, 31536960]; FANCD2 (BioGRID) [PMID 31180492]; FARSB (IntAct) [PMID 15047060]; FBXL6 (BioGRID) [PMID 31181401]; FBXO6 (BioGRID) [PMID 22268729]; FGFR1 (BioGRID) [PMID 18022941]; FKBP8 (BioGRID) [PMID 35271311]; FLOT2 (BioGRID) [PMID 22939629]; FMR1 (IntAct) [PMID 32814053]; FN1 (BioGRID) [PMID 19738201]; FOXO1 (BioGRID) [PMID 36964488]; FOXRED1 (IntAct) [PMID 23260140]; FOXRED2 (IntAct/BioGRID) [PMID 22119785]; FURIN (BioGRID) [PMID 34709727]; FZR1 (BioGRID) [PMID 33306668]; G3BP1 (IntAct) [PMID 34901782]; G3BP2 (IntAct) [PMID 34901782]; GABARAPL1 (IntAct) [PMID 20562859]; GALNT2 (BioGRID) [PMID 31536960].
VDAC2 interacts with GANAB (BioGRID) [PMID 31536960]; GAPDH (IntAct) [PMID 15047060]; GCGR (BioGRID) [PMID 33961781]; GNAI2 (IntAct) [PMID 15047060]; GNB1 (BioGRID) [PMID 31536960]; GNB2 (BioGRID) [PMID 31536960]; GNB4 (BioGRID) [PMID 31536960]; GOLT1B (IntAct/BioGRID) [PMID 26496610]; GPX4 (BioGRID) [PMID 26344197]; GRN (IntAct) [PMID 32814053]; H2BC10 (IntAct) [PMID 15047060]; H2BC4 (IntAct) [PMID 15047060]; H2BC6 (IntAct) [PMID 15047060]; H2BC7 (IntAct) [PMID 15047060]; H2BC8 (IntAct) [PMID 15047060]; HADHA (BioGRID) [PMID 31536960]; HADHB (BioGRID) [PMID 31536960]; HDAC5 (BioGRID) [PMID 21081666]; HDAC6 (BioGRID) [PMID 35676659]; HDLBP (BioGRID) [PMID 31536960]; HERC2 (BioGRID) [PMID 25476789]; HK1 (HPRD) [PMID 8420959]; HNF4A (BIND) [PMID 14988562]; HNRNPA1 (IntAct) [PMID 15047060]; HNRNPA2B1 (IntAct) [PMID 15047060].
VDAC2 interacts with HNRNPC (IntAct/BioGRID) [PMID 30021884]; HNRNPCL2 (IntAct/BioGRID) [PMID 30021884]; HNRNPD (IntAct/BioGRID) [PMID 15047060, 31536960]; HNRNPH1 (IntAct) [PMID 15047060]; HNRNPU (BioGRID) [PMID 22939629]; HSF1 (BioGRID) [PMID 36339263]; HSP90AA1 (IntAct/BioGRID) [PMID 15047060, 31536960]; HSP90AB1 (IntAct/BioGRID) [PMID 15047060, 31536960]; HSP90B1 (BioGRID) [PMID 31536960]; HSPA8 (IntAct/BioGRID) [PMID 15047060, 32687490]; HSPB1 (IntAct) [PMID 32814053]; HSPD1 (IntAct) [PMID 15047060]; HTT (IntAct) [PMID 17500595, 32814053]; ICAM5 (IntAct) [PMID 32814053]; IFITM1 (BioGRID) [PMID 34709727]; IFITM3 (BioGRID) [PMID 34709727]; IGF2BP1 (BioGRID) [PMID 31536960]; ILVBL (BioGRID) [PMID 26344197]; IMMT (BioGRID) [PMID 26344197, 31536960]; INSIG1 (BioGRID) [PMID 32322062]; INSIG2 (BioGRID) [PMID 32322062]; IQGAP1 (BioGRID) [PMID 31536960]; ITGA4 (BioGRID) [PMID 22623428]; ITGAV (BioGRID) [PMID 31536960]; JAGN1 (BioGRID) [PMID 26344197].
VDAC2 interacts with JUN (IntAct) [PMID 25609649]; JUP (BioGRID) [PMID 31536960]; KAT6A (BioGRID) [PMID 36180891]; KDELR1 (BioGRID) [PMID 24981860]; KIF14 (BioGRID) [PMID 31586073]; KIF1B (IntAct) [PMID 32814053]; KIF20A (BioGRID) [PMID 31586073]; KIF23 (BioGRID) [PMID 31586073]; KLF11 (IntAct) [PMID 32814053]; KLF16 (IntAct/BioGRID) [PMID 35140242]; KLF8 (IntAct/BioGRID) [PMID 35140242]; KPNA5 (IntAct) [PMID 25158218]; KPNB1 (IntAct) [PMID 15047060]; LATS1 (BioGRID) [PMID 35941108]; LCK (IntAct) [PMID 15047060]; LMAN1 (BioGRID) [PMID 31536960]; LMBR1L (BioGRID) [PMID 31073040]; LOXL2 (BioGRID) [PMID 31409639]; LRP1 (BioGRID) [PMID 31536960]; LRP2 (IntAct/BioGRID) [PMID 30021884]; LRPPRC (IntAct/BioGRID) [PMID 15047060, 31536960]; LRRC42 (IntAct/BioGRID) [PMID 30021884]; LRRC59 (BioGRID) [PMID 32788342]; LRRK2 (BioGRID) [PMID 31046837]; MAGT1 (BioGRID) [PMID 26344197, 31536960].
VDAC2 interacts with MAPK6 (IntAct/BioGRID) [PMID 26972000]; MAPT (IntAct) [PMID 32812023, 35063084]; MARCHF5 (BioGRID) [PMID 34964862]; MAX (BIND) [PMID 12808131]; MCOLN1 (BioGRID) [PMID 31536960]; MDC1 (BioGRID) [PMID 22990118]; MED23 (IntAct/BioGRID) [PMID 25281560]; MEST (BioGRID) [PMID 31536960]; METTL14 (IntAct/BioGRID) [PMID 29507755]; MGST3 (IntAct/BioGRID) [PMID 29568061, 31536960]; MKI67 (IntAct/BioGRID) [PMID 26949251]; MME (IntAct/BioGRID) [PMID 15047060, 17342744]; MMGT1 (IntAct/BioGRID) [PMID 26496610]; MOGS (BioGRID) [PMID 31536960]; MPV17 (BioGRID) [PMID 22939629]; MT-ATP6 (IntAct) [PMID 23260140]; MT-CO2 (BioGRID) [PMID 26344197, 31536960]; MTCH1 (BioGRID) [PMID 26344197]; MTCH2 (BioGRID) [PMID 26344197]; MTX2 (IntAct/BioGRID) [PMID 26496610]; MYC (BIND/BioGRID) [PMID 12808131, 29467282, 36424410]; MYCN (BioGRID) [PMID 35013218]; MYL12A (IntAct/BioGRID) [PMID 15047060, 31536960]; MYL6 (IntAct) [PMID 15047060]; MYO19 (IntAct/BioGRID) [PMID 26496610].
VDAC2 interacts with MYOF (BioGRID) [PMID 31536960]; NAA40 (BioGRID) [PMID 33916271]; NAP1L1 (BioGRID) [PMID 31536960]; NCAPD3 (IntAct) [PMID 29028794]; NCBP2 (IntAct) [PMID 32960270]; NCBP3 (IntAct) [PMID 32960270]; NCL (IntAct/BioGRID) [PMID 15047060, 31536960]; NDN (IntAct/BioGRID) [PMID 32529326]; NDUFA12 (BioGRID) [PMID 26344197]; NDUFA4 (BioGRID) [PMID 31536960]; NDUFA5 (BioGRID) [PMID 31536960]; NDUFA8 (BioGRID) [PMID 26344197, 31536960]; NDUFA9 (BioGRID) [PMID 26344197, 31536960]; NDUFB9 (BioGRID) [PMID 26344197, 31536960]; NDUFS1 (BioGRID) [PMID 31536960]; NDUFS2 (BioGRID) [PMID 31536960]; NDUFS3 (BioGRID) [PMID 31536960]; NDUFS4 (BioGRID) [PMID 26344197]; NDUFS5 (BioGRID) [PMID 31536960]; NDUFS7 (BioGRID) [PMID 31536960]; NDUFS8 (BioGRID) [PMID 31536960]; NDUFV1 (IntAct/BioGRID) [PMID 26344197, 31536960, 32814053]; NEDD4 (BioGRID) [PMID 31974380]; NEDD4L (BioGRID) [PMID 19953087]; NEFL (IntAct) [PMID 32814053].
VDAC2 interacts with NEK11 (BioGRID) [PMID 31536960]; NIPSNAP1 (BioGRID) [PMID 31536960]; NIPSNAP2 (BioGRID) [PMID 31536960]; NMRAL1 (BioGRID) [PMID 31796584]; NOD2 (IntAct/BioGRID) [PMID 30833792]; NPM1 (IntAct) [PMID 15047060]; NR2C2 (BioGRID) [PMID 30463901]; NRP1 (BioGRID) [PMID 34709727]; NTRK1 (BioGRID) [PMID 25921289]; OCIAD1 (BioGRID) [PMID 32877691]; OCIAD2 (BioGRID) [PMID 31536960]; OGDH (BioGRID) [PMID 31536960]; OTUB1 (IntAct) [PMID 26752685]; P2RY6 (IntAct/BioGRID) [PMID 30833792]; P4HA1 (BioGRID) [PMID 31536960]; P4HA2 (BioGRID) [PMID 31536960]; PAGE4 (BioGRID) [PMID 32698014]; PAK6 (IntAct/BioGRID) [PMID 32707033]; PCCB (BioGRID) [PMID 31536960]; PDHA1 (IntAct/BioGRID) [PMID 29128334, 31536960]; PEX1 (IntAct) [PMID 32814053]; PHB1 (IntAct/BioGRID) [PMID 15047060, 19725029, 26344197, 27025967, 31536960]; PHB2 (BioGRID) [PMID 26344197, 31536960]; PHF8 (BioGRID) [PMID 31536960]; PHKG2 (IntAct/BioGRID) [PMID 23455922].
VDAC2 interacts with PIH1D1 (BioGRID) [PMID 28515276]; PIK3R1 (BioGRID) [PMID 26839216]; PINK1 (BioGRID) [PMID 31300519]; PLEKHA2 (BioGRID) [PMID 19786618]; PLEKHA4 (BioGRID) [PMID 31091453]; PLEKHG5 (BioGRID) [PMID 31536960]; PLOD1 (BioGRID) [PMID 31536960]; PLOD3 (BioGRID) [PMID 31536960]; PLXNB2 (BioGRID) [PMID 31536960]; PML (BioGRID) [PMID 31536960]; POTEF (BioGRID) [PMID 31536960]; PPT1 (BioGRID) [PMID 25865307, 26217791]; PRC1 (BioGRID) [PMID 31586073]; PREB (BioGRID) [PMID 31536960]; PRKACA (BioGRID) [PMID 35271311]; PRKCZ (IntAct/BioGRID) [PMID 32707033]; PRKN (IntAct/BioGRID) [PMID 23060438, 23068103, 23503661, 32814053, 32929329, 35256949 and 1 more]; PRPS1 (IntAct) [PMID 32814053]; PSME3 (BioGRID) [PMID 29934401]; PTMA (BioGRID) [PMID 30719818, 31536960]; PZP (IntAct/BioGRID) [PMID 30021884]; RAB1A (BioGRID) [PMID 26344197, 35271311]; RAB2A (BioGRID) [PMID 31536960, 35271311]; RAB5C (IntAct/BioGRID) [PMID 26496610]; RAB5IF (BioGRID) [PMID 31536960].
VDAC2 interacts with RAB7A (IntAct/BioGRID) [PMID 26496610, 29360040, 31536960]; RACK1 (IntAct) [PMID 15047060]; RAF1 (BioGRID) [PMID 36244648]; RALY (IntAct/BioGRID) [PMID 30021884]; RAN (IntAct) [PMID 15047060]; RBM39 (BioGRID) [PMID 28302793]; RCBTB1 (BioGRID) [PMID 31536960]; RECQL4 (BioGRID) [PMID 29229926]; RER1 (BioGRID) [PMID 26344197]; RFC5 (BioGRID) [PMID 31536960]; RIPK4 (IntAct/BioGRID) [PMID 32707033]; RMC1 (IntAct/BioGRID) [PMID 33144569]; RNF11 (IntAct/BioGRID) [PMID 31985874, 32814053]; RNF113A (BioGRID) [PMID 35819319]; RNF4 (BioGRID) [PMID 29180619]; RNF43 (BioGRID) [PMID 35676246]; RPL11 (IntAct) [PMID 15047060]; RPL18 (IntAct) [PMID 15047060]; RPL22 (IntAct) [PMID 15047060]; RPL7 (IntAct) [PMID 15047060]; RPL7A (IntAct) [PMID 15047060]; RPLP0 (IntAct) [PMID 15047060]; RPLP1 (IntAct) [PMID 15047060]; RPN1 (BioGRID) [PMID 22939629, 26344197, 31536960]; RPN2 (BioGRID) [PMID 31536960].
VDAC2 interacts with RPS10 (IntAct) [PMID 15047060]; RPS12 (IntAct) [PMID 15047060]; RPS13 (IntAct) [PMID 15047060]; RPS18 (IntAct) [PMID 15047060]; RPS19 (IntAct/BioGRID) [PMID 15047060, 30021884]; RPS24 (IntAct) [PMID 15047060]; RPS27A (BioGRID) [PMID 22939629]; RPS3A (IntAct/HPRD) [PMID 15047060]; RPS4X (IntAct) [PMID 15047060]; RPS7 (IntAct) [PMID 15047060]; RPS8 (IntAct) [PMID 15047060]; RPS9 (IntAct) [PMID 15047060]; RPSA (IntAct/BioGRID) [PMID 15047060, 22939629]; RRBP1 (BioGRID) [PMID 31536960]; RRP1B (IntAct) [PMID 20926688]; SCCPDH (BioGRID) [PMID 31536960]; SCP2 (BioGRID) [PMID 22939629]; SEPTIN11 (BioGRID) [PMID 22939629, 31536960]; SEPTIN2 (BioGRID) [PMID 31536960]; SEPTIN7 (BioGRID) [PMID 31536960]; SERINC3 (IntAct/BioGRID) [PMID 17353931]; SFXN3 (BioGRID) [PMID 22939629]; SGPL1 (BioGRID) [PMID 26344197]; SHMT2 (BioGRID) [PMID 31536960]; SIRT2 (BioGRID) [PMID 35066290].
VDAC2 interacts with SLC15A3 (IntAct/BioGRID) [PMID 30833792]; SLC16A11 (IntAct) [PMID 28666119]; SLC25A11 (BioGRID) [PMID 26344197, 31536960]; SLC25A20 (BioGRID) [PMID 31536960]; SLC25A5 (BioGRID) [PMID 26344197]; SLC38A1 (IntAct) [PMID 25561175]; SLC38A9 (IntAct) [PMID 25561175]; SLC4A1 (BioGRID) [PMID 31536960]; SMPX (BioGRID) [PMID 30021884]; SMURF1 (BioGRID) [PMID 34662580]; SNAI1 (BioGRID) [PMID 29331416]; SNCA (IntAct/BioGRID) [PMID 18614564]; SND1 (BioGRID) [PMID 22939629, 31536960]; SOAT1 (IntAct/BioGRID) [PMID 29128334]; SPATA33 (BioGRID) [PMID 33087875]; SPRTN (BioGRID) [PMID 33567341]; SSBP1 (BioGRID) [PMID 22939629]; SSR3 (BioGRID) [PMID 26344197]; SSRP1 (IntAct) [PMID 15047060]; STON2 (BioGRID) [PMID 31536960]; STX12 (BioGRID) [PMID 26344197]; STX7 (BioGRID) [PMID 26344197]; SUGP1 (BioGRID) [PMID 22939629]; TAF1 (BIND) [PMID 12808131]; TAP1 (IntAct/BioGRID) [PMID 30833792].
VDAC2 interacts with TECR (BioGRID) [PMID 26344197]; TFAM (BioGRID) [PMID 31536960]; TGOLN2 (IntAct/BioGRID) [PMID 29568061]; THOC6 (BioGRID) [PMID 22939629]; TMEM205 (BioGRID) [PMID 31536960]; TMEM63B (IntAct/BioGRID) [PMID 26496610]; TMPRSS11B (BioGRID) [PMID 34709727]; TMPRSS2 (BioGRID) [PMID 34709727]; TMX1 (IntAct/BioGRID) [PMID 22045338, 26344197]; TNF (BioGRID) [PMID 27545878]; TNIP1 (BioGRID) [PMID 36898370]; TNPO1 (IntAct) [PMID 15047060]; TOMM20 (IntAct/BioGRID) [PMID 29568061]; TOMM40 (BioGRID) [PMID 26344197, 31536960]; TOMM5 (BioGRID) [PMID 31536960]; TOP3B (BioGRID) [PMID 34709727]; TPPP (IntAct) [PMID 32814053]; TRAF6 (IntAct) [PMID 17353931]; TRAP1 (BioGRID) [PMID 22939629]; TRIM33 (IntAct/BioGRID) [PMID 26496610, 36261009]; TRIM37 (BioGRID) [PMID 33194618]; TRIM67 (BioGRID) [PMID 36215168]; TSPO (BioGRID) [PMID 26344197]; TTR (IntAct) [PMID 32814053]; TTYH3 (BioGRID) [PMID 31536960].
VDAC2 interacts with TUBA1A (IntAct/BioGRID) [PMID 15047060, 27291054, 31536960]; TUBB (IntAct) [PMID 15047060]; TUBB3 (IntAct) [PMID 27291054]; TXNDC16 (IntAct) [PMID 22119785]; U2AF2 (BioGRID) [PMID 22939629]; UBA52 (BioGRID) [PMID 22939629]; UBB (IntAct/BioGRID) [PMID 15047060, 22939629]; UBC (BioGRID) [PMID 22939629]; UBE2L3 (BioGRID) [PMID 22939629]; UFL1 (BioGRID) [PMID 32807901]; UNC93B1 (IntAct/BioGRID) [PMID 30833792]; UQCRC1 (BioGRID) [PMID 31536960]; UQCRC2 (BioGRID) [PMID 26344197, 31536960]; UQCRQ (BioGRID) [PMID 26344197, 31536960]; USP11 (BioGRID) [PMID 36490346]; UTP14A (BioGRID) [PMID 22939629]; VAPA (IntAct/BioGRID) [PMID 26344197, 26496610]; VCAM1 (IntAct/BioGRID) [PMID 19738201, 22623428]; VCP (BioGRID) [PMID 31536960]; VDAC1 (IntAct/BioGRID) [PMID 15047060, 22045338, 22939629, 23260140, 29128334, 31536960 and 1 more]; VDAC3 (IntAct/BioGRID) [PMID 15047060, 22939629, 23260140, 30021884, 31536960, 35271311]; VIM (IntAct) [PMID 15047060]; VIRMA (BioGRID) [PMID 29507755]; VPS35 (IntAct) [PMID 24980502]; WDR5 (BioGRID) [PMID 33022573].
VDAC2 interacts with WFS1 (IntAct) [PMID 32814053]; WWOX (BioGRID) [PMID 30619736]; YBX1 (IntAct) [PMID 15047060]; ZBTB2 (BioGRID) [PMID 33301849]; ZFR (BioGRID) [PMID 22939629]; ZNF454 (BioGRID) [PMID 22939629]; ZNF598 (BioGRID) [PMID 28685749]; ZNF782 (BioGRID) [PMID 31536960]; ZP2 (IntAct) [PMID 23355646]; ZP3 (IntAct) [PMID 23355646]; ZRANB1 (BioGRID) [PMID 35944360].
VDAC2 is in a complex with HAX1 (CORUM) [PMID 17008324]; PHB1 (CORUM) [PMID 17008324]; PHB2 (CORUM) [PMID 17008324]; SLC25A5 (CORUM) [PMID 17008324].